# NOS3

Organism: Homo sapiens
Source: Harmonizome dataset Pathway Commons Protein-Protein Interactions
Set type: interacting protein
Association: protein-protein associations from low-throughput or high-throughput protein-protein interaction data
Measurement: association by data aggregation

nitric oxide synthase 3 (endothelial cell). Nitric oxide is a reactive free radical which acts as a biologic mediator in several processes, including neurotransmission and antimicrobial and antitumoral activities. Nitric oxide is synthesized from L-arginine by nitric oxide synthases. Variations in this gene are associated with susceptibility to coronary spasm. Multiple transcript variants encoding different isoforms have been found for this gene. [provided by RefSeq, May 2009] (NCBI Entrez Gene Database, 4846)

Genes (126):
- JAK1 (Janus kinase 1)
- AKT2 (AKT serine/threonine kinase 2)
- BDNF (brain derived neurotrophic factor)
- IFNGR1 (interferon gamma receptor 1)
- CAMK2A (calcium/calmodulin dependent protein kinase II alpha)
- CNGA1 (cyclic nucleotide gated channel subunit alpha 1)
- ZAP70 (zeta chain of T cell receptor associated protein kinase 70)
- GUCY1B2 (guanylate cyclase 1 soluble subunit beta 2 (pseudogene))
- APOE (apolipoprotein E)
- PRKACB (protein kinase cAMP-activated catalytic subunit beta)
- A2M (alpha-2-macroglobulin)
- CD4 (CD4 molecule)
- SLC24A2 (solute carrier family 24 member 2)
- HBA2 (hemoglobin subunit alpha 2)
- SIRT1 (sirtuin 1)
- ERBB2 (erb-b2 receptor tyrosine kinase 2)
- VEGFA (vascular endothelial growth factor A)
- PSEN1 (presenilin 1)
- GNAI3 (G protein subunit alpha i3)
- DHFR (dihydrofolate reductase)
- SPR (sepiapterin reductase)
- APP (amyloid beta precursor protein)
- GUCY1A1 (guanylate cyclase 1 soluble subunit alpha 1)
- GUCY1B1 (guanylate cyclase 1 soluble subunit beta 1)
- H3-3A (H3.3 histone A)
- ST13 (ST13 Hsp70 interacting protein)
- ITPR2 (inositol 1,4,5-trisphosphate receptor type 2)
- LYPLA1 (lysophospholipase 1)
- HSP90AA1 (heat shock protein 90 alpha family class A member 1)
- FLNA (filamin A)
- CXCR3 (C-X-C motif chemokine receptor 3)
- PF4 (platelet factor 4)
- BDKRB2 (bradykinin receptor B2)
- SRC (SRC proto-oncogene, non-receptor tyrosine kinase)
- IMMT (inner membrane mitochondrial protein)
- ELAVL1 (ELAV like RNA binding protein 1)
- GNAZ (G protein subunit alpha z)
- ACTB (actin beta)
- ESR2 (estrogen receptor 2)
- UMPS (uridine monophosphate synthetase)
- TXNDC11 (thioredoxin domain containing 11)
- CNGA3 (cyclic nucleotide gated channel subunit alpha 3)
- NOSIP (nitric oxide synthase interacting protein)
- PTK2B (protein tyrosine kinase 2 beta)
- PSEN2 (presenilin 2)
- PRKCD (protein kinase C delta)
- AGTR1 (angiotensin II receptor type 1)
- CDK5 (cyclin dependent kinase 5)
- CD3E (CD3 epsilon subunit of T-cell receptor complex)
- PRKACA (protein kinase cAMP-activated catalytic subunit alpha)
- EFEMP1 (EGF-like fibulin extracellular matrix protein 1)
- EXOSC1 (exosome component 1)
- CXCL10 (C-X-C motif chemokine ligand 10)
- ITPR1 (inositol 1,4,5-trisphosphate receptor type 1)
- JAK2 (Janus kinase 2)
- ERBB3 (erb-b2 receptor tyrosine kinase 3)
- CNGB3 (cyclic nucleotide gated channel subunit beta 3)
- PRKG1 (protein kinase cGMP-dependent 1)
- GNB1 (G protein subunit beta 1)
- MAST1 (microtubule associated serine/threonine kinase 1)
- EXOC6 (exocyst complex component 6)
- CD3G (CD3 gamma subunit of T-cell receptor complex)
- RNF32 (ring finger protein 32)
- NRG1 (neuregulin 1)
- NOSTRIN (nitric oxide synthase trafficking)
- AKT3 (AKT serine/threonine kinase 3)
- PRKAA1 (protein kinase AMP-activated catalytic subunit alpha 1)
- LCK (LCK proto-oncogene, Src family tyrosine kinase)
- PRKG2 (protein kinase cGMP-dependent 2)
- CXCL13 (C-X-C motif chemokine ligand 13)
- TRPC3 (transient receptor potential cation channel subfamily C member 3)
- ITPR3 (inositol 1,4,5-trisphosphate receptor type 3)
- HLA-DRB1 (major histocompatibility complex, class II, DR beta 1)
- CXCL11 (C-X-C motif chemokine ligand 11)
- HLA-DRA (major histocompatibility complex, class II, DR alpha)
- FZD2 (frizzled class receptor 2)
- GNAO1 (G protein subunit alpha o1)
- ORAI1 (ORAI calcium release-activated calcium modulator 1)
- CALM1 (calmodulin 1)
- SLC24A1 (solute carrier family 24 member 1)
- UBC (ubiquitin C)
- CXCL9 (C-X-C motif chemokine ligand 9)
- ACTN4 (actinin alpha 4)
- CNGB1 (cyclic nucleotide gated channel subunit beta 1)
- CCL11 (C-C motif chemokine ligand 11)
- CDC37 (cell division cycle 37, HSP90 cochaperone)
- PPP2R5A (protein phosphatase 2 regulatory subunit B'alpha)
- CEP55 (centrosomal protein 55)
- ZDHHC21 (zDHHC palmitoyltransferase 21)
- TRPC6 (transient receptor potential cation channel subfamily C member 6)
- KANK2 (KN motif and ankyrin repeat domains 2)
- IFNG (interferon gamma)
- CD3D (CD3 delta subunit of T-cell receptor complex)
- CTNNA1 (catenin alpha 1)
- ELAVL3 (ELAV like RNA binding protein 3)
- TRPV6 (transient receptor potential cation channel subfamily V member 6)
- ESR1 (estrogen receptor 1)
- NMT1 (N-myristoyltransferase 1)
- HDAC3 (histone deacetylase 3)
- EDNRB (endothelin receptor type B)
- GCDH (glutaryl-CoA dehydrogenase)
- HTRA1 (HtrA serine peptidase 1)
- KDR (kinase insert domain receptor)
- MPRIP (myosin phosphatase Rho interacting protein)
- PRKACG (protein kinase cAMP-activated catalytic subunit gamma)
- FIS1 (fission, mitochondrial 1)
- TECR (trans-2,3-enoyl-CoA reductase)
- ACTN2 (actinin alpha 2)
- GNAI2 (G protein subunit alpha i2)
- PRKCA (protein kinase C alpha)
- PRKCQ (protein kinase C theta)
- SP1 (Sp1 transcription factor)
- SH3BP2 (SH3 domain binding protein 2)
- PI4K2A (phosphatidylinositol 4-kinase type 2 alpha)
- EFEMP2 (EGF-like fibulin extracellular matrix protein 2)
- WNT5A (Wnt family member 5A)
- CAV1 (caveolin 1)
- PAXIP1 (PAX interacting protein 1)
- RNF31 (ring finger protein 31)
- GNAI1 (G protein subunit alpha i1)
- CD247 (CD247 molecule)
- GUCY1A2 (guanylate cyclase 1 soluble subunit alpha 2)
- QDPR (quinoid dihydropteridine reductase)
- AKT1 (AKT serine/threonine kinase 1)
- CTNNB1 (catenin beta 1)
- GNG2 (G protein subunit gamma 2)

Link: http://www.ncbi.nlm.nih.gov/gene/4846
